receptor recycling
Drosophila melanogaster, Gene Ontology annotations

The process that results in the return of receptor molecules to an active state and an active cellular location after they have been stimulated by a ligand. An active state is when the receptor is ready to receive a signal.

Identifier: GO:0001881
Parent terms: is a receptor metabolic process
Child terms with annotated genes: protein import into peroxisome matrix, receptor recycling (5)
Aspect: biological process
Evidence codes: IBA biological aspect of ancestor; IGI genetic interaction; IMP mutant phenotype

Genes annotated directly (6):
- IPIP (Inositol phosphatase interacting protein): involved in, IBA
- nwk (nervous wreck): involved in, IGI with Snx16 PMID:21464232
- Rab6 (Rab6): involved in, IMP PMID:30111579
- Snx16 (Sorting nexin 16): involved in, IGI with nwk PMID:21464232; IBA
- Snx17 (Sorting nexin 17): involved in, IBA
- Snx27 (Sorting nexin 27): involved in, IBA

Further genes annotated to more specific terms (5):
Pex1, Pex12, Pex6, Pex2, Pex10
